Gene list: Exfoliative dermatitis
Species: Homo sapiens
Database: Enrichr library Rare Diseases AutoRIF ARCHS4 Predictions
Set type: genes associated with a disease
Resource: https://amp.pharm.mssm.edu/geneshot/

Genes (200):
ASPRV1, VASP, LORICRIN, CAPNS2, ADGRE5, KRT1, IL6R, KRT16, GBP2, MAT1A, TCIRG1, NUCB1, PPM1M, IFFO2, CSK, CEBPB, PPARD, ARAP1, DSC3, FOSL2, SUN2, EHBP1L1, LRP10, TMBIM1, KCNQ1,
LCP2, CORO1A, LCE6A, PIK3R5, RPS6KA1, MAN2B1, TNFRSF1B, ELF4, ARHGAP27, FMNL1, RXRA, SFN, SECTM1, PPP1R18, LAMP1, DSG1, CDC42SE1, NOD2, NFKB2, ANXA11, SPI1, NINJ1, PILRA, MYD88, C8A,
GJB2, SH3BP1, KRTDAP, TNFRSF14, HELZ2, FCGRT, ABCA12, AKNA, TGFB1, AQP3, ARHGAP45, KHNYN, PGLYRP3, IL13RA1, PKP1, TEP1, ITIH4, ITIH1, STX11, LYPD3, ARG1, LAPTM5, WFDC5, STAT6, ITGAX,
LGALS9, MINK1, UNC93B1, KLF13, GNAI2, KPRP, TYMP, TMEM127, LRG1, RELB, LIMK2, OSCAR, CYTH1, TBC1D2B, PARP10, TRIM29, GRK2, POF1B, LILRB2, LGALS7B, EML3, ARHGEF1, IVL, CDSN, VSIR,
C1RL, DNM2, RASSF5, EHD1, AP5B1, NBEAL2, PSD4, RNF19B, CTDSP1, ACSL1, DMKN, ARHGAP30, KRT14, KRT6B, TRIM25, TAP1, CERS3, GAK, ADCY7, HLA-A, LCE2C, CD4, BCL3, TICAM1, HCLS1,
APOBR, ISY1-RAB43, GJB6, FURIN, HLA-E, ZNF750, MAPK13, ARHGAP4, SPRR1B, KRT6A, GMIP, IL36RN, MAPKAPK2, PERP, STK40, ZDHHC5, PRKCD, NADK, IL10RA, TNIP1, IL4R, FBRS, ZC3H12A, MYO9B, H6PD,
LCE1C, SMAP2, KPLCE, KRT6C, DENND1C, ARRB2, CALML5, LILRB3, TRAPPC14, C8B, WDR81, CRYBG1, GRN, MGAT1, WIPF1, MVP, LSP1, LITAF, ARHGEF18, LCP1, ALOX12B, HCK, LCE2B, EFHD2, LCE2D,
NLRC5, HLA-B, RAB35, SDC1, RIN3, ELL, LRCH4, SBNO2, GPSM3, TOM1, ADAM8, WAS, SQOR, DSC1, LGALS7, SBSN, TYK2, STXBP2, PLCB2, THEMIS2, OGFR, TNFRSF1A, SERPINB12, RHOG, HAL
